induction of positive chemotaxis
Gallus gallus, Gene Ontology annotations

Any process that initiates the directed movement of a motile cell or organism towards a higher concentration in a concentration gradient of a specific chemical.

Identifier: GO:0050930
Parent terms: is a positive regulation of positive chemotaxis
Aspect: biological process
Evidence codes: IBA biological aspect of ancestor; IEA electronic annotation

Genes annotated directly (6):
- A0A8V0ZGI1: involved in, IEA
- IL16 (interleukin 16): involved in, IEA
- PGF (placental growth factor): involved in, IBA
- SCG2 (secretogranin II): involved in, IEA
- VEGFC (vascular endothelial growth factor C): involved in, IBA; IEA
- VEGFA (vascular endothelial growth factor A): involved in, IBA
